Organism: Homo sapiens
Source: Rat Genome Database disease ontology annotations
Evidence codes: IAGP association of genotype and phenotype

Genes annotated directly (1):
- CRNKL1 (crooked neck pre-mRNA splicing factor 1): IAGP from ClinVar; IAGP from OMIM; IAGP from ClinVar PMID:25741868

Disease: progressive microcephaly with simplified gyral pattern and cerebellar hypoplasia
A congenital nervous system abnormality characterized by severe to profound global developmental delay with inability to sit or walk independently, almost no cognitive development, poor visual fixation, and absent speech; progressive, severe microcephaly; and notable structural brain abnormalities apparent on brain imaging, including simplified gyral pattern, lissencephaly, partial or complete agenesis of the corpus callosum, enlarged ventricles, and cerebellar hypoplasia, that has material basis in heterozygous mutation in the CRNKL1 gene on chromosome 20p11.
Identifier: DOID:0070716
Synonyms: MGCH; MICROCEPHALY, PROGRESSIVE, WITH SIMPLIFIED GYRAL PATTERN AND CEREBELLAR HYPOPLASIA
Parent terms: is a autosomal dominant disease; is a congenital nervous system abnormality
